Organism: Homo sapiens
Source: MSigDB 2026.2.Hs, GO biological process

Members (979):
A3GALT2, A4GALT, A4GNT, ABCA2, ABCA7, ABCC5, ABCC6, ABHD14B, ABHD6, ACACB, ACER2, ACOT8, ACP3, ACP6, ACTN3, ADA, ADA2, ADAM10, ADAMTS12, ADAMTS13, ADAMTS20, ADAMTS4, ADAMTS7, ADCY1, ADCY10,
ADCY2, ADCY3, ADCY4, ADCY5, ADCY6, ADCY7, ADCY8, ADCY9, ADCYAP1R1, ADI1, ADK, ADNP, ADPGK, ADSL, ADSS1, ADSS2, AGA, AGO2, AHCY, AHCYL1, AHCYL2, AK1, AK2, AK3, AK4,
AK5, AK9, AKR1A1, AKR1B1, AKR1B10, AKR1C1, AKR1C2, AKR1C3, AKR1C4, AKR7A2, ALDH1A1, ALDOA, ALDOB, ALDOC, ALG1, ALG10, ALG10B, ALG11, ALG12, ALG13, ALG14, ALG1L2, ALG2, ALG3, ALG5,
ALG6, ALG8, ALG9, AMDHD2, AMFR, AMPD1, AMPD2, AMPD3, ANGPT1, ANTKMT, AOAH, AP2A1, APCS, APIP, APP, APRT, AQP11, ARFGEF1, ARL2, ARNT, ARSA, ARSB, ARV1, ATIC, ATP1A2,
ATP1B1, ATP5F1A, ATP5F1B, ATP5F1C, ATP5F1D, ATP5F1E, ATP5F1EP2, ATP5IF1, ATP5MC1, ATP5MC2, ATP5MC3, ATP5ME, ATP5MF, ATP5MG, ATP5MGL, ATP5MJ, ATP5MK, ATP5PB, ATP5PD, ATP5PF, ATP5PO, ATP6V0C, ATP6V1A, ATP6V1B1, ATP6V1B2,
ATP7A, ATPSCKMT, B3GALNT1, B3GALNT2, B3GALT1, B3GALT2, B3GALT4, B3GALT5, B3GALT6, B3GALT9, B3GAT1, B3GAT2, B3GAT3, B3GLCT, B3GNT2, B3GNT3, B3GNT4, B3GNT5, B3GNT6, B3GNT7, B3GNT8, B3GNT9, B4GALNT1, B4GALNT2, B4GALT1,
B4GALT3, B4GALT4, B4GALT5, B4GALT6, B4GALT7, B4GAT1, BACE2, BAD, BEND3, BLOC1S6, BMPR1B, BMPR2, BPGM, BPNT1, BTK, C1GALT1C1, C1GALT1C1L, C20orf173, CAD, CANT1, CARD11, CARTPT, CASK, CBFA2T3, CBR4,
CCDC134, CCL19, CCL21, CD44, CDA, CDADC1, CEMIP, CEMIP2, CERK, CERS2, CHI3L1, CHI3L2, CHIA, CHIT1, CHP1, CHPF, CHPF2, CHST1, CHST10, CHST11, CHST12, CHST13, CHST14, CHST15, CHST2,
CHST3, CHST4, CHST5, CHST6, CHST7, CHST8, CHST9, CHSY1, CHSY3, CLN6, CLPX, CLTC, CMAHP, CMAS, CMPK1, CMPK2, CNMD, COG3, COG7, COLGALT1, COX11, CRPPA, CSGALNACT1, CSGALNACT2, CST3,
CTBS, CTNNB1, CTNS, CTPS1, CTPS2, CTSL, CWH43, DAD1, DCK, DCTD, DCTPP1, DDOST, DEGS1, DERA, DERL3, DGUOK, DHDDS, DHFR2, DHODH, DLG1, DLG2, DNAJC30, DNM1L, DNPH1, DOLPP1,
DPAGT1, DPM1, DPM2, DPM3, DPYD, DPYS, DSE, DSEL, DTYMK, DUT, EDEM1, EDEM2, EDEM3, EDNRB, EFL1, EGF, EIF6, ENGASE, ENO1, ENO2, ENO3, ENO4, ENOPH1, ENPP1, ENPP3,
ENPP4, ENPP7, ENTPD1, ENTPD4, ENTPD5, ENTPD6, ENTPD7, EOGT, EP300, EPHA2, ERH, ERP44, EXT1, EXT2, EXTL1, EXTL2, EXTL3, FA2H, FAM20B, FBP1, FBXO17, FBXO2, FBXO27, FBXO44, FBXO6,
FCSK, FGF2, FIGNL1, FIS1, FKRP, FKTN, FLCN, FN3K, FOXK1, FOXK2, FOXL1, FPGT, FUCA1, FUCA2, FUOM, FUT1, FUT2, FUT3, FUT4, FUT5, FUT6, FUT7, FUT8, FUT9, G6PC1,
G6PC3, G6PD, GAL3ST1, GAL3ST2, GAL3ST3, GAL3ST4, GALC, GALE, GALK1, GALM, GALNS, GALNT1, GALNT10, GALNT11, GALNT12, GALNT13, GALNT14, GALNT15, GALNT16, GALNT17, GALNT18, GALNT2, GALNT3, GALNT4, GALNT5,
GALNT6, GALNT7, GALNT8, GALNT9, GALNTL6, GALT, GANAB, GANC, GAPDH, GAPDHS, GART, GATA1, GBA1, GBA2, GBA3, GBGT1, GCK, GCKR, GCNT1, GCNT2, GCNT3, GCNT4, GDA, GDPD5, GFPT1,
GFPT2, GFUS, GIMAP7, GIT1, GK, GK2, GK5, GLA, GLB1, GLCE, GLTP, GM2A, GMDS, GMPPA, GMPPB, GMPR2, GMPS, GNAI3, GNAT1, GNE, GNMT, GNPDA1, GNPDA2, GNPNAT1, GNPTAB,
GNPTG, GNS, GOLGA2, GOLPH3, GORAB, GPAA1, GPAT2, GPAT3, GPC1, GPD1, GPD1L, GPD2, GPI, GTPBP1, GUCA2B, GUCY1A1, GUCY1A2, GUCY1B1, GUCY2C, GUCY2D, GUCY2F, GUK1, GUSB, GXYLT1, GXYLT2,
H6PD, HAS1, HAS2, HAS3, HBEGF, HDAC4, HEXA, HEXB, HGSNAT, HIF1A, HINT1, HK1, HK2, HK3, HKDC1, HMMR, HNF1A, HPRT1, HPSE, HPSE2, HS2ST1, HS3ST1, HS3ST2, HS3ST3A1, HS3ST3B1,
HS3ST4, HS3ST5, HS3ST6, HS6ST1, HS6ST2, HS6ST3, HSPA1A, HSPA1B, HSPA8, HYAL1, HYAL2, HYAL3, HYAL4, IDS, IDUA, IFNG, IGF1, IL1B, IL33, IL4, IMPDH1, IMPDH2, INS, INSR, ITIH1,
ITIH2, ITIH3, ITIH4, ITIH5, ITIH6, ITM2A, ITM2B, ITM2C, ITPA, JAK3, JMJD8, KDSR, KRTCAP2, LARGE1, LARGE2, LCMT2, LCT, LDHA, LDHC, LINC03106, LRRK2, LYG1, LYG2, LYVE1, M6PR,
MACROD1, MACROD2, MAGI3, MAGT1, MAN1A1, MAN1A2, MAN1B1, MAN1C1, MAN2A1, MAN2A2, MAN2B1, MAN2B2, MANBA, MAP2K1, MAPDA, MARCHF6, MBD4, MESD, MEST, MFN1, MGAT1, MGAT2, MGAT3, MGAT4A, MGAT4B,
MGAT4C, MGAT4D, MGAT5, MGAT5B, MIMS2, MIR101-1, MIR106A, MIR127, MIR144, MIR147A, MIR153-1, MIR16-1, MIR17, MIR181B1, MIR195, MIR20A, MIR298, MIR31, MIR323A, MIR455, MIR520C, MIR644A, MIR675, MLST8, MLXIPL,
MMP12, MOGS, MPDU1, MPI, MPP1, MPPE1, MRI1, MT-ATP6, MT-ATP8, MT-ND1, MT-ND2, MT-ND3, MT-ND4, MT-ND4L, MT-ND5, MT-ND6, MTAP, MTOR, MTRR, MYH3, MYH4, MYH6, MYH7, MYH8, NADK,
NAGA, NAGK, NAGLU, NANP, NANS, NCCRP1, NCOR1, NDST1, NDST2, NDST3, NDST4, NDUFA1, NDUFA10, NDUFA11, NDUFA12, NDUFA13, NDUFA2, NDUFA3, NDUFA5, NDUFA6, NDUFA7, NDUFA8, NDUFA9, NDUFAB1, NDUFB1,
NDUFB10, NDUFB11, NDUFB2, NDUFB3, NDUFB4, NDUFB5, NDUFB6, NDUFB7, NDUFB8, NDUFB9, NDUFC1, NDUFC2, NDUFS1, NDUFS2, NDUFS3, NDUFS4, NDUFS5, NDUFS6, NDUFS7, NDUFS8, NDUFV1, NDUFV2, NDUFV3, NECAB1, NECAB2,
NECAB3, NEIL1, NEIL2, NEU1, NEU2, NEU3, NEU4, NFKB1, NGLY1, NME1, NME2, NME3, NME4, NME5, NME6, NME7, NME9, NMNAT1, NPC1, NPL, NPPA, NPPB, NPPC, NPR1, NPR2,
NT5C, NT5C1A, NT5C1B, NT5C2, NT5C3A, NT5DC4, NT5E, NT5M, NTHL1, NTSR1, NUDT1, NUDT14, NUDT15, NUDT16, NUDT18, NUDT2, NUDT5, NUPR1, NUS1, OARD1, OGA, OGG1, OGT, OLA1, OPA1,
OST4, OSTC, OVGP1, P2RX7, PAICS, PAPSS1, PAPSS2, PARG, PARP1, PCK1, PCK2, PCSK6, PDE10A, PDE1A, PDE2A, PDE4A, PDE4B, PDE4C, PDE4D, PDE5A, PDE7A, PDE7B, PDE8A, PDE8B, PDE9A,
PDGFB, PFAS, PFKFB1, PFKFB2, PFKFB3, PFKFB4, PFKL, PFKM, PFKP, PGAM1, PGAM2, PGAM4, PGAP2, PGAP3, PGAP4, PGD, PGK1, PGK2, PGLS, PGLYRP1, PGLYRP2, PGLYRP3, PGLYRP4, PGM1, PGM2,
PGM2L1, PGM3, PID1, PIGA, PIGB, PIGC, PIGF, PIGG, PIGH, PIGK, PIGL, PIGM, PIGN, PIGO, PIGP, PIGQ, PIGS, PIGT, PIGU, PIGV, PIGW, PIGX, PIGY, PIGZ, PINK1,
PKLR, PKM, PLCB1, PLEKHA8, PLOD3, PMM1, PMM2, PNLIPRP2, PNP, POFUT1, POFUT2, POFUT3, POFUT4, POGLUT1, POGLUT2, POGLUT3, POMGNT1, POMGNT2, POMK, POMT1, POMT2, PPARA, PPARD, PPAT, PPP2CA,
PRKAA1, PRKAA2, PRKACA, PRKAG1, PRKAG2, PRKAG3, PRKCD, PRKCSH, PRKN, PRPS1, PRPS1L1, PRPS2, PRPSAP1, PRPSAP2, PRTFDC1, PRXL2C, PSAP, PSEN1, PTH, PTHLH, PTX3, PXYLP1, QNG1, RAB1A, RAB1B,
RAB1C, RAB23, RAMP1, RAN, RBKS, RECK, RENBP, RFK, RFT1, RHOQ, RNF103, RNF139, RNF185, RNF5, RPE, RPEL1, RPIA, RPN1, RPN2, RPTOR, RRM1, RRM2, RRM2B, RUNDC3A, RXYLT1,
SAMHD1, SCARB2, SCCPDH, SDHA, SDHB, SDHC, SDHD, SERP1, SGMS1, SGSH, SHMT1, SHPK, SIRT6, SLC10A7, SLC25A10, SLC25A13, SLC25A35, SLC2A10, SLC2A6, SLC30A5, SLC35A1, SLC35A3, SLC35A4, SLC35B2, SLC35C1,
SLC35D2, SLC35G3, SLC39A8, SLC4A4, SLC9A1, SMPD1, SMUG1, SOAT1, SPAM1, SPHK2, SPTLC1, SPTLC2, SPTSSA, SRC, SRD5A3, ST3GAL1, ST3GAL2, ST3GAL3, ST3GAL4, ST3GAL5, ST3GAL6, ST6GAL1, ST6GAL2, ST6GALNAC1, ST6GALNAC2,
ST6GALNAC3, ST6GALNAC4, ST6GALNAC5, ST6GALNAC6, ST8SIA1, ST8SIA2, ST8SIA3, ST8SIA4, ST8SIA5, ST8SIA6, STAB2, STAT3, STING1, STOML2, STT3A, STT3B, SULF1, SULF2, SULT1A1, SULT1A2, SULT1A3, SULT1A4, SULT1B1, SULT1C3, SULT1C4,
SULT1E1, SULT2A1, SULT2B1, SUMF1, SUMF2, SYVN1, TAFAZZIN, TALDO1, TCF7L2, TDG, TET1, TET2, TET3, TGDS, TGFB1, TIGAR, TJP2, TK1, TK2, TKT, TM9SF2, TMEM258, TMEM260, TMEM59, TMSB4X,
TMTC1, TMTC2, TMTC3, TMTC4, TNFAIP6, TNIP1, TP53, TPI1, TPST1, TPST2, TRAK1, TRAK2, TREM2, TRIM13, TRIM63, TSPO, TUSC3, TYMP, TYMS, TYW1, TYW1B, TYW2, TYW3, TYW5, UAP1,
UAP1L1, UBE2J1, UCHL1, UCK1, UCK2, UCKL1, UCP2, UGCG, UGDH, UGGT1, UGGT2, UGP2, UGT8, UMPS, UNG, UPB1, UPP1, UPP2, UPRT, UST, UXS1, VCP, VPS9D1, XDH, XXYLT1,
XYLT1, XYLT2, ZBTB20, ZBTB7A

Gene list: GOBP_CARBOHYDRATE_DERIVATIVE_METABOLIC_PROCESS
carbohydrate derivative metabolic process
Exact source: GO:1901135
